Organism: Caenorhabditis elegans
Source: WormBase phenotype annotations

Genes whose perturbation gives this phenotype (8):
- egl-8 (1-phosphatidylinositol 4,5-bisphosphate phosphodiesterase;1-phosphatidylinositol 4,5-bisphosphate phosphodiesterase beta egl-8;Phosphoinositide phospholipase C): (RNAi) WBPaper00026831
- flu-1: (allele) WB:WBVar00143674
- him-7: (allele) WB:WBVar00144031
- mir-1832.1 (ncRNA): (RNAi) WBPaper00003988
- nhx-2 (Na(+)/H(+) exchanger protein 2): (RNAi) WBPaper00006186; (RNAi) WBPaper00031539
- plc-3 (1-phosphatidylinositol 4,5-bisphosphate phosphodiesterase gamma plc-3): (RNAi) WBPaper00026831
- rsp-8 (RNA-binding protein;RRM domain-containing protein): (RNAi) WBPaper00003988
- vha-8 (V-type proton ATPase subunit E): (RNAi) WBPaper00027625

Further genes annotated to more specific terms (17):
acs-22, vrp-1, mab-3, lrp-2, mir-240, stim-1, daf-2, pitr-1, mir-8203, C33D12.17, ifc-2, eat-2, fem-3, ceh-31, ceh-60, mir-786, unc-62

Phenotype: intestinal physiology variant
Animals exhibit variations in any physical or chemical process required for the intestine to carry out its normal functions or activities or be able to perceive and respond to stimuli, compared to control animals.
Identifier: WBPhenotype:0001093
Parent terms: is a alimentary system physiology variant
Child terms with annotated genes: intestinal cell proliferation variant (2); yolk synthesis variant (9); intestinal calcium signaling variant (4); intestinal integrity variant (2)
